# beta-catenin destruction complex

Organism: Homo sapiens
Source: Harmonizome dataset GO Cellular Component Annotations 2015
Set type: cellular component

A cytoplasmic protein complex containing glycogen synthase kinase-3-beta (GSK-3-beta), the adenomatous polyposis coli protein (APC), and the scaffolding protein axin, among others; phosphorylates beta-catenin, targets it for degradation by the proteasome. (Gene Ontology, GO_0030877)

Genes (10):
- APC (APC regulator of Wnt signaling pathway)
- SIAH1 (siah E3 ubiquitin protein ligase 1)
- AXIN2 (axin 2)
- CTNNB1 (catenin beta 1)
- CACYBP (calcyclin binding protein)
- CTNNBIP1 (catenin beta interacting protein 1)
- GSK3B (glycogen synthase kinase 3 beta)
- DACT1 (dishevelled binding antagonist of beta catenin 1)
- AXIN1 (axin 1)
- GSK3A (glycogen synthase kinase 3 alpha)

Link: http://amigo.geneontology.org/amigo/term/GO:0030877
